# sarcoplasmic reticulum lumen

Organism: Homo sapiens
Source: Harmonizome dataset GO Cellular Component Annotations 2015
Set type: cellular component

The volume enclosed by the membranes of the sarcoplasmic reticulum. (Gene Ontology, GO_0033018)

Genes (7):
CALR, CALU, CASQ1, CASQ2, HRC, SRL, TRDN

Link: http://amigo.geneontology.org/amigo/term/GO:0033018
